Organism: Homo sapiens
Source: Harmonizome dataset GAD Gene-Disease Associations
Set type: disease
Association: gene-disease associations curated from genetic association studies
Measurement: genetic association by data aggregation from genome-wide association and other genetic association studies

Genes (8):
ERCC2, NBN, MTHFR, XRCC3, XRCC1, CCND1, NQO1, ERCC5

Gene list: bladder cancer; cytogenetic studies
disease cluster belonging to disease group cancer (Genetic Association Database)
